Relations of Homo sapiens GPR61 in curated interaction databases, through Pathway Commons

GPR61 interacts with APP (BioGRID) [PMID 21832049]; ARL6IP6 (IntAct/BioGRID) [PMID 32296183]; ATP6V0B (IntAct/BioGRID) [PMID 32296183]; C4orf3 (IntAct/BioGRID) [PMID 32296183]; CLDND1 (IntAct/BioGRID) [PMID 32296183]; CTXN3 (IntAct/BioGRID) [PMID 32296183]; EMP3 (IntAct/BioGRID) [PMID 32296183]; FCER1G (BioGRID) [PMID 32296183]; GJA8 (IntAct/BioGRID) [PMID 32296183]; GJB6 (IntAct/BioGRID) [PMID 32296183]; KLRC1 (IntAct/BioGRID) [PMID 32296183]; PLP1 (IntAct/BioGRID) [PMID 32296183]; PMP22 (IntAct/BioGRID) [PMID 32296183]; SCN3B (IntAct/BioGRID) [PMID 32296183]; SLC12A7 (IntAct/BioGRID) [PMID 32296183]; SLC13A4 (IntAct/BioGRID) [PMID 32296183]; SLC41A1 (IntAct) [PMID 32296183]; STRIT1 (IntAct) [PMID 32296183]; TMEM147 (IntAct/BioGRID) [PMID 32296183]; TMEM218 (IntAct/BioGRID) [PMID 32296183]; TMEM60 (IntAct) [PMID 32296183]; TRARG1 (BioGRID) [PMID 32296183].